Irregular femoral epiphysis
Homo sapiens, Human Phenotype Ontology gene annotations

Identifier: HP:0006361
Synonyms: Irregular thighbone end part
Parent terms: is a Abnormal femoral epiphysis morphology; is a Irregular epiphyses
Child terms with annotated genes: Irregular capital femoral epiphysis (6); Irregular distal femoral epiphysis (2)

Genes with this phenotype in their diseases (6):
- CDC6 (cell division cycle 6): Meier-Gorlin syndrome 5 (OMIM:613805, 1/1)
- COL11A1 (collagen type XI alpha 1 chain): Marshall syndrome (OMIM:154780)
- COL2A1 (collagen type II alpha 1 chain): Stickler syndrome type 1 (OMIM:108300)
- COL9A1 (collagen type IX alpha 1 chain): Stickler syndrome, type 4 (OMIM:614134, 1/3)
- RNU4ATAC (RNA, U4atac small nuclear): Roifman syndrome (OMIM:616651)
- RPL13 (ribosomal protein L13): spondyloepimetaphyseal dysplasia, Isidor-Toutain type (OMIM:618728)

Further genes annotated to more specific terms (4):
- ADAMTSL2 (ADAMTS like 2)
- PEX5 (peroxisomal biogenesis factor 5)
- TRPV4 (transient receptor potential cation channel subfamily V member 4)
- UFSP2 (UFM1 specific peptidase 2)
